Organism: Danio rerio
Source: FishEnrichr library GO Cellular Component 2018
Set type: genes annotated to a Gene Ontology cellular component

Genes (35):
sppl3 clec16a ctns arl8a arl8bb cyb561a3b zgc:173443 mios psen2 wdr24 slc66a1 mcoln1a hm13 tmem44 seh1l mcoln1b sppl2b si:ch211-251f6 mcoln3a trim23 cyb561 arl8ba litaf vps39 depdc5
tecpr1b tmem192 rnf152 borcs5 tpcn2 cyb561a3a zgc:136254 tmem106bb tecpr1a cybrd1

Gene list: lysosomal membrane (GO:0005765)
